Transcription factor: Zfp740 (zinc finger protein 740)
Species: Mus musculus
Database: DoRothEA
Confidence scale: A (highest, curated) to E (lowest, predicted from motifs or co-expression)

Confidence C, positive mode of regulation (36):
- Zfp687 (zinc finger protein 687)
- Kdm2b (lysine (K)-specific demethylase 2B)
- Nol4l (nucleolar protein 4-like)
- Taok1 (TAO kinase 1)
- Mecp2 (methyl CpG binding protein 2)
- Rhof (ras homolog family member F (in filopodia))
- Adnp (activity-dependent neuroprotective protein)
- Hnrnpl (heterogeneous nuclear ribonucleoprotein L)
- Vapb (vesicle-associated membrane protein, associated protein B and C)
- Mbd6 (methyl-CpG binding domain protein 6)
- Crebbp (CREB binding protein)
- Ppfia3 (protein tyrosine phosphatase, receptor type, f polypeptide (PTPRF), interacting protein (liprin), alpha 3)
- Hmga1 (high mobility group AT-hook 1)
- Wnk1 (WNK lysine deficient protein kinase 1)
- Zfp512b (zinc finger protein 512B)
- Brd2 (bromodomain containing 2)
- Cirbp (cold inducible RNA binding protein)
- Hmga1b (high mobility group AT-hook 1B)
- Setd1b (SET domain containing 1B)
- Fbxl19 (F-box and leucine-rich repeat protein 19)
- Zbtb7a (zinc finger and BTB domain containing 7a)
- Mepce (methylphosphate capping enzyme)
- Pcbp4 (poly(rC) binding protein 4)
- Larp1 (La ribonucleoprotein 1, translational regulator)
- Hmx3 (H6 homeobox 3)
- Dnmt1 (DNA methyltransferase 1)
- Jup (junction plakoglobin)
- Pdgfa (platelet derived growth factor, alpha)
- Ppp2r1a (protein phosphatase 2, regulatory subunit A, alpha)
- Zfp91 (zinc finger protein 91)
- Cux1 (cut-like homeobox 1)
- Nfia (nuclear factor I/A)
- Ankrd11 (ankyrin repeat domain 11)
- Map1a (microtubule-associated protein 1 A)
- Zfp385a (zinc finger protein 385A)
- Prr12 (proline rich 12)
